TADA3 (transcriptional adaptor 3)
Homo sapiens, RegNetwork

Targets (17):
- ADPGK (ADP dependent glucokinase)
- EIF3J (eukaryotic translation initiation factor 3 subunit J)
- EP300 (EP300 lysine acetyltransferase)
- FAM107B (family with sequence similarity 107 member B)
- HSPA8 (heat shock protein family A (Hsp70) member 8)
- ING5 (inhibitor of growth family member 5)
- MAGEH1 (MAGE family member H1)
- PIAS4 (protein inhibitor of activated STAT 4)
- RARA (retinoic acid receptor alpha)
- RFX1 (regulatory factor X1)
- RXRA (retinoid X receptor alpha)
- SAP18 (Sin3A associated protein 18)
- SGF29 (SAGA complex associated factor 29)
- TADA2A (transcriptional adaptor 2A)
- TP53 (tumor protein p53)
- USP5 (ubiquitin specific peptidase 5)
- ZNF7 (zinc finger protein 7)
